Set: Factor 2 deficiency
Species: Homo sapiens
Database: Enrichr library Rare Diseases AutoRIF ARCHS4 Predictions
Set type: genes associated with a disease
Resource: https://amp.pharm.mssm.edu/geneshot/

Genes (200):
ABCC1, ABCD1, ACSL1, ADGRE2, ADORA2A, AMPD3, ANXA11, AP5B1, AP5Z1, ARAP1, ARHGAP31, ARHGEF11, ARHGEF2, B4GALT5, BCL3, C1QA, C1QC, C3AR1, C5AR1, CAPG, CCR1, CCR5, CCRL2, CD14, CD163,
CD274, CD4, CD68, CEBPB, CH507-9B2.1, CHMP4B, CHPF2, CHST11, CLCN7, CREG1, CSF1R, CTDSP1, CTSB, CTSD, CTSL, CTSS, CTSZ, CXCL16, CXCL3, CXCL8, DHX58, DRAM1, EFHD2, EHBP1L1, EHD1,
ELF4, ELL, EMILIN2, ENG, FBRS, FCGRT, FERMT3, FLVCR2, FOSL2, FTL, FURIN, GAA, GAK, GBP2, GNAI2, GPR84, GRAMD1A, GRINA, GRN, HCK, HELZ2, HEXB, HLA-A, ICAM1, IER3,
IFI30, IFNGR2, IGF2R, IL10RA, IL13RA1, IL1RN, IRAK2, IRF5, ISY1-RAB43, ITGAX, LACTB, LAMP1, LAPTM5, LGALS9, LHFPL2, LILRB1, LILRB2, LILRB3, LILRB4, LITAF, LRP10, LYN, MAN2B1, MAP2K3, MAPKAPK2,
METRNL, MGAT1, MMP14, MMP19, MOB3C, MSC, MVP, MYO9B, N4BP1, NCF2, NFKB1, NFKB2, NFKBIE, NINJ1, NOD2, NPL, NUCB1, OGFR, OSCAR, PARP10, PARP12, PFKFB3, PIK3AP1, PIK3R5, PILRA,
PIM3, PLAUR, PLEKHM2, PLEKHO1, PLEKHO2, PLXND1, PML, PNPLA6, PPP1R18, PRKCD, PSAP, PTGS2, PTPN1, RAB20, RAB35, RAB5C, RAB7B, RAPGEF1, RELB, RHOG, RIPK1, RNF19B, SBNO2, SDF4, SIGLEC1,
SIGLEC9, SIRPA, SLAMF7, SLC15A3, SLC2A6, SLC43A2, SOCS3, SOD2, SPHK1, SPI1, SPSB1, SQOR, SRC, STAB1, STAT5A, STAT6, STK40, STX11, TAP1, TBC1D2B, TCIRG1, TFE3, TGFB1, THEMIS2, TICAM1,
TLN1, TLR2, TLR8, TMBIM1, TMEM127, TNF, TNFAIP2, TNFRSF14, TNFRSF1A, TNFRSF1B, TNIP1, TOM1, TRAF1, TRIM25, TRIP10, TYMP, UNC93B1, USP12, VASP, WDR1, WDR81, ZC3H12A, ZDHHC5, ZNF710, ZNFX1
